Organism: Drosophila melanogaster
Source: FlyBase phenotype annotations (phenotypic class, or the anatomical structure affected)

Genes whose perturbation gives this phenotype (14):
- Cdk1 (Cyclin-dependent kinase 1): Cdk1<E51Q> PMID:11234018
- CycA (Cyclin A): CycA<5> PMID:10534619; CycA<C8LR1> PMID:16139215; CycA<04335> PMID:10331986
- hkb (huckebein): hkb<hs.PB> PMID:7576648
- insc (inscuteable): insc<22> PMID:9637687
- l(2)GA1019 (lethal (2) GA1019): l(2)GA1019<GA1019> PMID:9637687
- l(2)GA339 (lethal (2) GA339): l(2)GA339<GA339> PMID:9637687
- N (Notch): N<int.hs> (heat sensitive) PMID:10534619
- nub (nubbin): nub<E37> PMID:7758947
- numb (numb): numb<2> PMID:10534619; numb<2> (germline clone) PMID:10534619; numb<4> (germline clone) PMID:10534619; 1 more
- pdm2 (POU domain protein 2): pdm2<E46> PMID:7758947
- pins (partner of inscuteable): pins<P89> PMID:12571286
- Ppt1 (Palmitoyl-protein thioesterase 1): Ppt1<A179T> (embryonic stage 12) PMID:21203506; Ppt1<A179T> (embryonic stage 11) PMID:21203506; Ppt1<S77F> (embryonic stage 11) PMID:21203506; 1 more
- Rca1 (Regulator of cyclin A1): Rca1<03300> PMID:10534619; Rca1<03300> PMID:10331986; Rca1<33X16> PMID:10534619
- stg (string): stg<6> PMID:10331986

Phenotype: ganglion mother cell GMC4-2a
First born ganglion mother cell of neuroblast NB4-2.
Identifier: FBbt:00001438
Synonyms: GMC-1
Parent terms: is a ganglion mother cell; is a ectodermal derivative
